ATP-dependent chromatin remodeler activity
Candida parapsilosis CDC317, Gene Ontology annotations

An activity, driven by ATP hydrolysis, that modulates the contacts between histones and DNA, resulting in a change in chromosome architecture within the nucleosomal array, leading to chromatin remodeling.

Identifier: GO:0140658
Synonyms: ATP hydrolysis-dependent chromatin remodeler activity; ATP-dependent chromatin remodeller activity; ATPase-dependent chromatin remodeler activity
Parent terms: is a ATP-dependent activity, acting on DNA
Child terms with annotated genes: ATP-dependent histone chaperone activity (3); histone octamer slider activity (1)
Aspect: molecular function
Evidence codes: IEA electronic annotation

Genes annotated directly: enables, IEA (13):
- SWR1 (chromatin-remodeling protein)
- CPAR2_204010 (chromatin-remodeling ATPase)
- CPAR2_702030 (DNA-dependent ATPase)
- ISW2 (DNA translocase)
- RDH54 (DNA-dependent ATPase)
- CPAR2_406610 (DEAD/DEAH box helicase)
- RAD54 (DNA-dependent ATPase)
- RAD16 (DNA repair protein)
- CPAR2_101900 (putative ATPase)
- CPAR2_212680 (chromatin-remodeling ATPase)
- CPAR2_213440 (DNA helicase)
- CPAR2_402350 (translocase)
- CPAR2_103860 (DNA-binding ATPase)

Further genes annotated to more specific terms (4):
CPAR2_209650, CPAR2_502540, CPAR2_602290, SNF2
